Organism: Homo sapiens
Source: ChEA3 tissue library, other lower GI
Content: genes co-expressed with the factor in samples of this tissue

Co-expressed genes (300):
DEFB131A, RP11-755J8.1, RP11-295P9.13, MAL2, CALR4P, KCNJ10, MYOT, BMS1P3, RP11-844P9.2, AC068279.3, RP11-77K12.5, GIMD1, RP11-702H23.2, RP5-875O13.7, CDRT15, RP4-777O23.3, CEP164P1, RP11-64D22.5, AP1B1P1, RP11-146B14.1, ZNF705EP, MKRN3, RP11-495P10.10, PARGP1, NT5C1B,
RP11-756A22.7, C3orf85, RP11-453E17.3, SEC16B, C5orf67, IMPA1P1, AP002884.2, TLX1, RP11-83J16.3, RP11-50E11.2, PLGLB2, LINC03124, RP11-43F13.1, FLVCR2, AC007326.1, PPP1R2, HCG27, RP11-369J21.13, BMS1P1, PRSS51, IFNWP19, PTMAP3, RP11-303G3.6, SMURF2P1, AP003419.11,
RP11-206L10.8, CD99P1, AC010547.9, RP11-440I14.4, RPS21P4, CTD-2313N18.7, AC144568.4, CTD-2649C14.1, NBPF7P, BMS1P2, OOSP1, RPL7P60, RP11-96C23.11, UOX, DEFB109D, FAM91A3P, RNY4P13, RPL23AP1, AC007283.4, MOXD2P, UBE2L4, SMIM31, RP11-141C7.2, MRPL35P2, RP11-128B16.5,
TMEM238L, KRT17P4, KRT89P, ENPP7P4, MALL, RP1-152L7.5, RFPL3S, PGBD4P3, RP11-392E22.5, SNX18P26, SULT1A3, SCAMP1, OR5BK1P, RP11-382B18.5, CD101, FAM25G, AKR1C8, RP11-262H14.11, CTD-2547E10.6, RP11-848G14.2, CYP4F25P, KRT73, PDZK1P1, RP11-403I13.4, BMS1P7,
REP15, NBPF5P, RP11-55J15.2, MYH1, RPSAP41, SLC22A4, CEACAM20, DEFB109B, NBPF4, BP-2171C21.2, CCDC196, SLC25A24P1, ENPP7P7, CPLX3, RP11-84A14.6, AC073464.7, RP11-885B4.2, PFN1P9, GCSHP3, TRBV11-1, SUGT1P1, GOLGA8M, AC096579.13, AC130709.1, LRRC77P,
TRGV3, ZP3RP, CH17-478G19.2, CCDC179, LDHAL6B, RP11-345F18.1, HNRNPA1P33, MRPS6P2, ESRRAP2, RP11-141C7.5, PXT1, ENPP7P2, RP11-1305N21.3, TRGV4, YTHDF3, RP11-586K12.13, PKD1L3, AC007228.8, XX-FW81066F1.2, TRGV1, FUT4, F11, GS1-600G8.4, RBMY2TP, ANTXRLP1,
RP11-403I13.9, RP11-550I24.3, ENPP7P3, RP11-23J9.6, ATXN3L, HMGN2P47, PPP1R2P1, RPL23AP18, CYP4F23P, OR5BT1P, HMGN2P28, ANTXRL, UBE2L2, TRBV27, AC025263.3, TRGV5, RP5-1059H15.1, HNRNPA1P7, RP11-690I21.3, HNRNPA1P17, TEX12, PDZK1, FAM187B2P, RP11-15B24.3, RP11-505K9.4,
ZBTB45P1, RP11-574E24.3, SMIM35, RP11-69H7.2, HMGN2P20, AC010642.2, ST3GAL1P1, CTXN2, AF011889.5, API5P2, UBE2Q2P6, RP11-157L3.6, PGAM2, TMEM247, OR8B1P, PTCHD3P1, RP11-236F9.2, RP11-12A20.11, VENTXP6, GPR79P, AC007875.2, FAM27B, PARP4P3, SLC6A21P, FAM238A,
RP11-1223D19.2, LILRP2, RBMY2EP, RP11-100G15.12, BMS1P21, PTMAP4, RPS9P1, GLUD1P6, RP11-481L19.2, PFN1P3, RP3-465N24.5, PHB1P8, RP5-937E21.8, RP11-481L19.3, SPTLC1P1, FAM74A3, RP11-123K3.4, RP4-614O4.11, RP1-172N19.1, RP11-419C5.2, MGAM2, HSFY2, RP11-402G3.5, ZBTB32, GPN1,
RP11-23J9.7, RP11-214K3.25, PFN1P4, RP11-343C2.9, AC114737.3, RIOX1, HCG22, RP11-250H24.2, RP11-433C9.3, NBPF6, BTG1P1, PAGE5, SLC25A24P2, NIPA2P1, RP5-875O13.6, AC092835.2, CTC-250P20.2, FAM91A1, RBBP4P2, XXBAC-BPG181B23.6, AGAP13P, SNX18P2, ANKRD18DP, CRHBP, HTR3E,
HNRNPA1P9, LINC00674, RP11-474N8.9, PDXDC1, KIZ, OR8B7P, ACSM4, OR10Y1P, RP11-508N22.9, FBP2, OR5BA1P, NLRP3P1, AC090958.5, RP13-210D15.9, STRIP1, IL9R, RP11-741G21.1, MT1CP, OR56B4, FMO2, FAM25A, LY6L, FADS2B, EAF1, CTD-2134P3.2,
NME2P1, MYADML2, OR2A1, HNRNPA1P62, AP005242.1, BPHL, RP11-15B24.5, TRBV11-3, ALPP, OR8T1P, RP11-495P10.9, SERPINA15P, AC027682.1, RPL23AP51, HMGN2P27, SMIM2, UCHL3, XKR7, RP11-456N14.6, RP11-536C10.20, RP11-834C11.7, RP11-212P7.1, RPL12P14, RP11-98L12.2, RP11-40F6.1

Transcription factor: ZNF57 (zinc finger protein 57)
